MID1 (Saccharomyces cerevisiae): relations recorded in curated interaction databases

MID1 interacts with ADA2 (BioGRID) [PMID 27935186]; CPS1 (BioGRID) [PMID 27935186]; ENO1 (BioGRID) [PMID 27935186]; FAS1 (BioGRID) [PMID 27935186]; REV1 (IntAct) [PMID 16554755]; RPL5 (BioGRID) [PMID 27935186]; SML1 (IntAct/BioGRID) [PMID 16554755]; SPC24 (BioGRID) [PMID 9520439]; SSA1 (BioGRID) [PMID 27935186]; SSA2 (BioGRID) [PMID 27935186]; TOP1 (IntAct) [PMID 16554755].